# GO0034720 histone h3 k4 demethylation

Organism: Homo sapiens
Source: miEAA, miRWalk GO mature

microRNAs (20):
hsa-let-7i-5p, hsa-miR-1229-3p, hsa-miR-137-3p, hsa-miR-148b-3p, hsa-miR-155-5p, hsa-miR-192-5p, hsa-miR-23b-3p, hsa-miR-26a-5p, hsa-miR-26b-5p, hsa-miR-296-3p, hsa-miR-29c-3p, hsa-miR-320a-3p, hsa-miR-324-3p, hsa-miR-335-5p, hsa-miR-373-3p, hsa-miR-378a-3p, hsa-miR-425-3p, hsa-miR-484, hsa-miR-500a-5p, hsa-miR-605-5p
